Gene set: Increased Circulating Free Fatty Acids Level (MP:0001554)
Species: Mus musculus
Database: Enrichr library KOMP2 Mouse Phenotypes 2022
Set type: genes associated with a phenotype
Resource: https://www.mousephenotype.org/

Genes (34):
Mtrf1l, Trmt10a, Nfkb1, Dhx30, Dctn4, Cog2, Tigit, Ccdc120, Sdha, Dap, Syce1l, Arrb2, Col18a1, Msx1, Itga8, Hbs1l, Ppil3, Klc2, Rc3h2, Dnajc9, Ap2a2, Lonrf3, Smyd4, Lgals7, Map3k1,
Ypel4, Ccdc18, Cfh, Tbc1d22a, Fam110b, Arhgef4, Kcnh3, Polr2h, Frrs1
